Gene list: GTEx Lung 20-29 vs 40-49
Species: Homo sapiens
Database: Harmonizome dataset GTEx Tissue-Specific Aging Signatures
Description: aging signature described by "GTEx [Tissue] [Background Age] vs [Sample Age]" (Genotype Tissue Expression)
Set type: tissue sample
Association: gene-tissue sample associations by differential expression of gene across tissue samples
Measurement: gene expression by RNA-seq

Increased expression (1):
PTCHD4
